Organism: Macaca mulatta
Source: Gene Ontology annotations
Aspect: molecular function
Evidence codes: IBA biological aspect of ancestor; IEA electronic annotation

Genes annotated directly (4):
- AKR1D1 (aldo-keto reductase family 1 member D1): enables, IBA
- HSD17B13: enables, IBA
- LOC722496 (aldo-keto reductase family 1 member C8): enables, IBA
- HSD17B11: enables, IBA; IEA

Further genes annotated to more specific terms (29):
RDH8 DHRS11 HSD11B2 HSD17B4 RDH5 SDR42E2 HSD17B1 SRD5A1 AKR1C2 HSD17B10 NSDHL HSD11B1 HSD17B3 HSD17B6 HSD3B7 SRD5A3 HSD17B2 LOC711440 DHRS9 HSD17B8 HSD17B12 HSD3B1 AKR1C1 SRD5A2 SDR42E1
HSD17B7 LOC720399 HSD3B2 HSD11B1L

GO term: steroid dehydrogenase activity
Catalysis of an oxidation-reduction (redox) reaction in which one substrate is a sterol derivative.
Identifier: GO:0016229
Parent terms: is a oxidoreductase activity
Child terms with annotated genes: steroid dehydrogenase activity, acting on the CH-OH group of donors, NAD or NADP as acceptor (31); steroid dehydrogenase activity, acting on the CH-CH group of donors (3)
